# deoxyguanosine catabolic process

Organism: Macaca mulatta
Source: Gene Ontology annotations
Aspect: biological process
Evidence codes: IBA biological aspect of ancestor; IEA electronic annotation

The chemical reactions and pathways resulting in the breakdown of deoxyguanosine, a nucleoside consisting of the base guanine and the sugar deoxyribose.

Genes annotated directly (4):
- GDA (guanine deaminase): involved in, IEA
- XDH (xanthine dehydrogenase): involved in, IEA
- F7H566: involved in, IBA
- PNP (purine nucleoside phosphorylase): involved in, IBA

Identifier: GO:0006161
Synonyms: deoxyguanosine breakdown; deoxyguanosine catabolism; deoxyguanosine degradation
Parent terms: is a 2'-deoxyribonucleoside catabolic process; is a purine deoxyribonucleoside catabolic process
